# nucleus organization (GO:0006997)

Organism: Danio rerio
Source: FishEnrichr library GO Biological Process 2018
Set type: genes annotated to a Gene Ontology biological process

Genes (12):
nup133 ndc1 sun1b seh1l nup35 sun1a lemd3 si:dkey-92f12 sec13 nup205 ctdnep1a ctdnep1b
